# GNF 2

Organism: Homo sapiens
Source: Probes & Drugs

Targets (6):
- ABL1 (ABL proto-oncogene 1, non-receptor tyrosine kinase): biochemical pActivity 6.03; cellular pActivity 8.05
- BCR (BCR activator of RhoGEF and GTPase): biochemical pActivity 6.57; cellular pActivity 6.71
- KDM4E (lysine demethylase 4E): biochemical pActivity 4.55
- MAPK1 (mitogen-activated protein kinase 1): biochemical pActivity 4.4
- MAPT (microtubule associated protein tau): biochemical pActivity 4.78
- RORC (RAR related orphan receptor C): biochemical pActivity 5.25
